Organism: Homo sapiens
Source: miEAA, NPInter mature

microRNAs (2):
hsa-miR-27b-3p, hsa-miR-181b-3p

microRNA set: THOC3
